# Butyrolactone II

Organism: Homo sapiens
Source: Probes & Drugs

Targets (4):
- GAA (alpha glucosidase): biochemical pActivity 4.07
- MGAM (maltase-glucoamylase): biochemical pActivity 4.07
- MGAM2 (maltase-glucoamylase 2 (putative)): biochemical pActivity 4.07
- SI (sucrase-isomaltase): biochemical pActivity 4.07
